microRNA set: CACUCCA
Species: Mus musculus
Database: miEAA, miRBase Seed family mature

microRNAs (1):
- mmu-miR-3110-3p
